# protein kinase B binding

Organism: Xenopus laevis
Source: Gene Ontology annotations
Aspect: molecular function
Evidence codes: IEA electronic annotation

Binding to protein kinase B, an intracellular kinase that is important in regulating glucose metabolism.

Genes annotated directly (2):
- ankrd2.L (ankyrin repeat domain 2 (stretch responsive muscle) L homeolog): enables, IEA
- ankrd2.S (ankyrin repeat domain 2 (stretch responsive muscle) S homeolog): enables, IEA

Identifier: GO:0043422
Synonyms: Akt binding; PKB binding
Parent terms: is a protein kinase binding
